# negative regulation of programmed cell death

Organism: Saccharomyces cerevisiae S288C
Source: Gene Ontology annotations
Aspect: biological process
Evidence codes: IDA direct assay; IMP mutant phenotype

Any process that stops, prevents, or reduces the frequency, rate or extent of programmed cell death, cell death resulting from activation of endogenous cellular processes.

Genes annotated directly (1):
- COX20 (Cox20p): involved in, IDA PMID:31752220; IMP PMID:31752220

Further genes annotated to more specific terms (9):
- AIF1 (Aif1p)
- BIR1 (survivin)
- BMH1 (14-3-3 family protein BMH1)
- BMH2 (14-3-3 family protein BMH2)
- DRE2 (electron carrier DRE2)
- FYV10 (glucose-induced degradation complex subunit FYV10)
- HXK2 (hexokinase 2)
- SNO1 (putative pyridoxal 5'-phosphate synthase)
- STM1 (Stm1p)

Identifier: GO:0043069
Synonyms: down regulation of programmed cell death; down-regulation of programmed cell death; downregulation of programmed cell death
Parent terms: is a regulation of programmed cell death; is a negative regulation of cellular process
Regulates: negatively regulates programmed cell death
Child terms with annotated genes: negative regulation of apoptotic process (7); negative regulation of ferroptosis (1); negative regulation of hydrogen peroxide-mediated programmed cell death (1)
